Transcription factor: FZF (AT2G24500)
Species: Arabidopsis thaliana
Database: AGRIS AtRegNet

Unconfirmed direct targets, PMID 23825216 (1):
HAK5
